GRK1 (G protein-coupled receptor kinase 1)
Homo sapiens, KEA3, HIPPIE library

Content: binding partners from HIPPIE

Interacting proteins (20):
ADRB2, ADRB3, CAV1, CCR2, CCR3, CCR4, CCR7, CCR8, CXCR6, F2R, GRK1, H2AZ2, PDE6D, PICALM, PRKAR2A, RCVRN, RHO, SNCA, SNCB, SNCG
